# N-acetylglucosamine kinase activity

Organism: Homo sapiens
Source: Gene Ontology annotations
Aspect: molecular function
Evidence codes: IBA biological aspect of ancestor; IDA direct assay; IEA electronic annotation; IMP mutant phenotype

Catalysis of the reaction: N-acetyl-D-glucosamine + ATP = N-acetyl-D-glucosamine 6-phosphate + ADP + H+.

Genes annotated directly (1):
- NAGK (N-acetylglucosamine kinase): enables, IDA PMID:22692205; IMP PMID:34844667; IEA; IBA

Identifier: GO:0045127
Parent terms: is a carbohydrate kinase activity
